Gene list: Immune-Complex Glomerulonephritis
Species: Homo sapiens
Database: Harmonizome dataset DisGeNET Gene-Disease Associations
Link: https://www.disgenet.org/browser/0/1/0/C0744421
Set type: disease
Association: gene-disease associations curated from genetic association studies
Measurement: genetic association by data aggregation from genome-wide association and other genetic association studies

Genes (10):
LTB HAVCR1 TNF TIMELESS ACKR2 LGALS9 RIPK3 ARHGEF5 TNFSF9 APCS
